Organism: Homo sapiens
Source: Rat Genome Database disease ontology annotations
Evidence codes: EXP inferred from experiment; IAGP association of genotype and phenotype; IMP mutant phenotype; ISS sequence or structural similarity

Genes annotated directly (2):
- MPZ (myelin protein zero): ISS from MouseDO
- SOX10 (SRY-box transcription factor 10): EXP from CTD; IAGP from OMIM; ISS from MouseDO | severity, IMP PMID:25959061

Disease: PCWH syndrome
A syndrome that is characterized by the association of the features of Waardenburg-Shah syndrome (sensorineural hearing loss, pigmentary abnormalities and Hirschsprung disease; see this term) with neurological features, including: neonatal hypotonia, intellectual deficit (of variable severity), nystagmus, progressive spasticity, ataxia and epilepsy, and has material basis in heterozygous mutation in the SRY-box 10 (SOX10) gene on chromosome 22q13.
Identifier: DOID:0090111
Synonyms: neurologic Waardenburg-Shah syndrome; PCWH; Peripheral demyelinating neuropathy-central dysmyelinating leukodystrophy-Hirschsprung disease-Waardenburg syndrome; Peripheral Demyelinating Neuropathy, Central Dysmyelination, Waardenburg Syndrome, and Hirschsprung Disease; Waardenburg-Shah syndrome, neurologic variant
Parent terms: is a Hirschsprung's disease; is a polyneuropathy; is a Nervous System Heredodegenerative Disorders; is a Waardenburg syndrome
